GO term: interleukin-15-mediated signaling pathway
Species: Canis lupus familiaris
Database: Gene Ontology annotations
Description: The series of molecular signals initiated by interleukin-15 binding to its receptor on the surface of a target cell, and ending with the regulation of a downstream cellular process, e.g. transcription.
Identifier: GO:0035723
Synonyms: IL-15-mediated signaling pathway; interleukin-15-mediated signalling pathway
Parent terms: is a cytokine-mediated signaling pathway; part of cellular response to interleukin-15
Aspect: biological process
Evidence codes: IEA electronic annotation; ISS sequence or structural similarity

Genes annotated directly (1):
- IL2RG (interleukin 2 receptor subunit gamma): involved in, ISS; IEA

Genes annotated directly: involved in, IEA (8):
JAK1, IL2RB, CD4, STAT3, IL15RA, STAT5A, JAK3, IL15
